# DPRX (divergent-paired related homeobox)

Organism: Homo sapiens
Source: ChEA3 tissue library, osteoblast
Content: genes co-expressed with the factor in samples of this tissue

Co-expressed genes (300):
OR5D17P DEFB116 IGHVIII-38-1 AC073465.1 AL139333.1 CDY10P GSTA5 ISCA1P3 MTATP6P20 MTND2P7 PSMC1P13 RP11-1059L18.1 RP11-365P13.6 RP11-393K19.1 RP11-402D21.3 RP11-444B24.2 RP11-568J23.7 RP11-593F5.1 RP11-642E20.5 RP13-266I11.1 RPL18AP17 RPL22P22 RPS27P26 RPS2P25 SNRPEP6
SSX14P TBC1D3P4 TRAJ43 VN1R3 VN1R92P CARS1P1 RP11-56P9.4 RP11-589N15.1 AC092066.6 AIMP1P2 NF1P9 CHCHD2P5 ATP6V0CP2 CDRT15P5 RPL12P23 TRBVA MTCO1P29 OR10G7 RP5-926E3.1 SCEL DUX4L33 KRT17P8 MAGEB18 IL17F OR6U2P
RP11-983C2.1 AC079112.1 GPR174 OR4C49P PEX12P1 RP11-385N17.3 KPLCE OR7E108P RP11-1036F1.1 RP1-6P5.2 CTB-88F18.4 MRPS16P1 OR7K1P KIR3DL3 UBE3AP2 OR2A15P CD3E CTD-2345M20.2 MICD RP11-115P21.1 RP1-232L22__B.1 MTND5P29 CTD-2613O8.1 OR4D2 SLC25A51P2
CABYRP1 CTD-2293H3.3 MRGPRX2 RP11-317M22.1 MS4A18 OR10D3 TNFAIP6 B3GALNT2P1 KRT8P31 RP11-467L19.11 RP11-640N20.9 PRKCH HPD SNRPCP16 ARPC3P5 RPL23AP47 PCSK9 FER1L6 AC096775.2 CXCL6 FMO8P IFNWP5 KNOP1P1 CH17-333M13.1 TOMM22P5
NBPF22P RP11-428L21.2 FGD5 PLA2G4A MUC5AC RP3-469D22.1 AC087499.4 GABRA4 PPEF1 ADORA2BP1 OR2R1P SLC39A2 LAMB3 RP11-158D2.1 RP4-641G12.3 RP11-432M8.8 NTN1 KRTAP26-1 LRRC3B RP11-366M4.19 KRTAP20-2 AL022345.11 AP001342.1 NAMPTP2 RP11-382A18.3
C16orf78 RPL7P35 SCDP1 AC114737.3 CEACAM21 NDUFB4P3 RP11-232L2.1 GAPDHP34 COX7BP2 LGALS9B OR52L1 RP11-474O21.2 ATP5PFP1 CYRIA AF186192.5 VPS35P1 VTI1BP4 HMGB3P30 MSX2 MESTP2 SLC7A11 RP11-96O20.4 CTD-2192J16.24 RP11-280K24.6 SMIM43
RP11-47G4.1 FOXD2 RP11-445P17.6 RPSAP59 RP11-486M3.3 MTND1P23 CTD-2336O2.2 PABPC1P8 SDAD1P2 RPL5P32 AC093716.1 PBX1 AMBP AC017079.4 RP3-468B3.4 TRBV21OR9-2 RP11-654E17.2 CLUHP5 FABP3 RP11-524C21.1 GM2AP1 KRT17P6 KRTAP21-1 AC007237.2 LCMT1
LPL MTND5P17 HMGB3P5 TM4SF5 RSL24D1P11 RP11-21I4.2 SLC67A1-AS SKA2P1 SIGLEC31P PIR RPL6P5 RP11-313M3.1 CHMP1B NQO1 MSX2P1 RP3-468K18.7 FYN DPH3P1 EIF5P1 OR5B19P MTND2P30 SPTA1 RP11-307O1.1 PDCD5P2 RP11-121C6.4
RPL19P11 PLA2G3 UBE2MP1 ACY3 WNT2B PDE4DIPP1 BPIFB2 PF4 PPP1R2P10 RAB27B MTCO1P40 KCNK16 FDPSP5 SYNDIG1 TTYH2 RP11-421K23.1 BIN2P2 GAPDHP59 HMGN2P4 SIX2 MTUS1 ABI3BP SAGE4P ASB12 LMX1B
RP11-40F6.1 RP11-73E6.2 PPARGC1A RP11-335G20.7 RPS26P2 CTC-459F4.8 RP11-468H14.1 RP11-241K18.2 OR6B2 RP11-11C20.1 RP11-58H15.3 RPL21P71 TMIGD1 BANF1P4 TRIM49D2 FADS1 NOBOX PTGER4 PDE4D FKBP7 RP3-347M6.2 SLC7A8 TCHH ADGRB3 FABP5P14
CTB-2L9.1 HMGB3P10 DDX3P3 GTF2F2P1 AC024162.2 RP1-72A23.3 RP11-417J1.3 CTD-2620I22.2 MROH9 CTD-2522B17.8 RP11-174E22.2 AC097523.3 OR5B2 TP63 BASP1 C2CD4B CXCL2 KRT6B FADS2 RP11-115N12.1 ELOVL2 AC113404.1 ARMCX1 AP000797.2 H4C12
CH17-262O2.2 PDE7B HSPA8P7 PITPNC1 IFNGR1 RP11-113D19.9 RP1-228P16.7 OR52K3P DSTNP4 LAMA1 RP11-11A9.2 OR56B1 ABCC2 ERVV-2 SEPTIN14P4 PPIAP19 RP11-465N4.2 SMTNL2 RP11-795H16.2 RPL30P13 RP11-637O19.3 PRRX1 VN1R67P KIAA0319 RP11-278L15.4
